Organism: Homo sapiens
Source: Harmonizome dataset HMDB Metabolites of Enzymes
Set type: metabolite
Association: protein-metabolite associations by manual literature curation
Measurement: association by literature curation

Genes (18):
GUSB, UGT2A1, UGT1A4, UGT2B15, UGT1A5, UGT1A6, UGT2B7, UGT1A10, UGT2B11, UGT2B4, UGT1A1, UGT2B17, UGT1A9, UGT2B28, UGT1A7, UGT2A3, UGT1A3, UGT1A8

Gene list: Vitamin D2 3-glucuronide
Link: http://www.hmdb.ca/metabolites/HMDB10344
